# regulation of synapse organization

Organism: Homo sapiens
Source: Gene Ontology annotations
Aspect: biological process
Evidence codes: IBA biological aspect of ancestor; IDA direct assay; IEA electronic annotation; IMP mutant phenotype; ISS sequence or structural similarity

Any process that modulates the physical form of a synapse, the junction between a neuron and a target (neuron, muscle, or secretory cell).

Genes annotated directly (8):
- CTTNBP2 (cortactin binding protein 2): involved in, IBA; IEA
- GPR158 (G protein-coupled receptor 158): involved in, ISS; IEA
- KLK8 (kallikrein related peptidase 8): involved in, ISS; IEA
- SLITRK2 (SLIT and NTRK like family member 2): involved in, IDA (occurs in glutamatergic synapse; occurs in hippocampal formation) PMID:27273464; IDA (occurs in GABA-ergic synapse; occurs in hippocampal formation) PMID:27273464; IMP (occurs in glutamatergic synapse; occurs in hippocampal formation) PMID:27273464; IMP (occurs in GABA-ergic synapse; occurs in hippocampal formation) PMID:27273464
- SLITRK4 (SLIT and NTRK like family member 4): involved in, IDA (occurs in glutamatergic synapse; occurs in hippocampal formation) PMID:23345436; IMP (occurs in glutamatergic synapse; occurs in hippocampal formation) PMID:23345436
- TNF (tumor necrosis factor): involved in, ISS (occurs in hippocampal formation; occurs in hippocampal neuron); IEA
- WNT3A (Wnt family member 3A): involved in, IDA (occurs in glutamatergic synapse; occurs in hippocampal formation) PMID:18986540; IMP (occurs in glutamatergic synapse; occurs in hippocampal formation) PMID:18986540
- WNT5A (Wnt family member 5A): involved in, IDA (occurs in glutamatergic synapse; occurs in hippocampal formation) PMID:18986540; IMP (occurs in glutamatergic synapse; occurs in hippocampal formation) PMID:18986540

Genes annotated directly: involved in, IEA (16):
APOE, ARF4, CDH8, CNTNAP4, DAG1, DKK1, GPM6A, IGSF9, IL10, IL10RA, NECTIN1, PTPRO, SLITRK1, TUBA1A, TUBB, VCP

Genes annotated directly: involved in, IBA (5):
CAMK1, NEDD4, NEDD4L, SPARC, SPARCL1

Further genes annotated to more specific terms (269):
CDC42, DBN1, EPHB1, NTM, CDH2, RHOB, IGLON5, PGRMC1, NGEF, ZDHHC17, PDXP, NEGR1, NEDD9, FGF22, ASIC2, SRGAP2B, ARC, CDKL5, ARHGEF15, CAMK2B, WASL, PTPRS, ZDHHC15, PTPN13, PSEN1,
CDK5, LRFN4, SEMA7A, PRICKLE2, DOCK10, ADGRB3, ASIC1, PDLIM5, PLPPR4, CRMP1, SLITRK5, IL1RAPL1, VANGL2, NAE1, CBLN1, ZDHHC8, SHANK3, SLC30A1, FAM107A, RAP2A, GPRASP3, ARHGAP44, PLXNC1, CAMKV, PAFAH1B1,
SRGAP1, SIGMAR1, DOCK1, DLG5, LRFN2, SRGAP2C, DAB2IP, AGAP1, IL1RAP, EFNA5, EEF2K, LATS1, PRMT8, ADAM10, LILRB2, PDZD11, CRIPT, FARP1, CARMIL3, ABHD17B, AMOT, BAIAP2, ABI2, MEF2C, LHFPL4,
GRIN3A, NLGN1, DISC1, PTPN1, DHX36, FRMPD4, WNT7A, RAPGEF2, NRN1, IGSF11, LRFN1, ARHGAP32, NEUROD2, ARHGAP22, EFNA1, PRKCA, SMAD3, SNX27, ABI3, BDNF, TRIM47, LSAMP, RHOA, OGT, ICAM5,
ADAM22, LRFN5, VPS35, DCTN1, NRXN1, PPFIA2, FZD1, DAB1, NLGN4X, PRICKLE1, PTPRD, NCKIPSD, ARF6, SLC12A5, SENP1, APP, LRRK2, CFL1, ABHD17A, PCDH8, GHSR, NRP2, IL1RAPL2, CUX2, MIR30B,
STAU2, AGRN, LZTS3, DACT1, SETD5, TLR2, LZTS1, AGO2, SEMA4C, CAPRIN1, ABL1, ABHD17C, FCGR2B, DTNBP1, EGLN1, FGF7, DRD2, EPHA7, CRTAC1, EPHB3, RAC1, LRFN3, SYNDIG1, HTR4, C1QL1,
GRID2, RTN4, SLC18A3, VSTM5, OPCML, MAPRE3, SRGAP3, IQSEC2, STRN4, MYCBP2, CTNNB1, LRRTM3, GPC4, UBE3B, CLN3, PTK2B, YWHAZ, CNTNAP1, PUM2, S1PR2, SLITRK6, CLSTN2, RPS6KA5, ST8SIA2, DLGAP4,
ZNF804A, LRRTM2, NEURL1, EPHB2, CYFIP1, GRM5, RHOG, DVL1, CDC20, ANAPC2, NTN1, SRCIN1, AKT1, LIN7C, KIF1A, CDK5R1, CASKIN1, CACNA2D3, SDC2, CCDC141, UBE2M, TREM2, GRIN2B, GNA13, NEDD8,
MAP1B, CLSTN3, CLSTN1, LRP8, ZMYND8, SEMA4A, MDGA1, MIR431, CYFIP2, THBS2, ITGB1, SLITRK3, ARHGAP4, CHRNA7, SIPA1L1, ITSN1, MUSK, CHD4, DLG4, GRID1, KCNK13, NEFL, LGI1, RELN, SLIT1,
EPHA4, RTN4R, CPEB3, NECTIN3, KIF5B, OXT, LIN7B, SRGAP2, ARHGAP33, CAPRIN2, DOCK4, NTNG2, ROBO2, NLGN2, C1QL2, LIN7A, ADNP, RAC3, SEMA3F, PRNP, GHRL, EIF4G1, PPP1R9B, SEMA4D, CTNNA2,
HOMER1, ADAM23, SRPX2, MARK1, NUMBL, LRRC4C, CHRNB2, FYN, TANC2, TANC1, RAB17, ROCK1, LRP4, INS, LRRC4B, MDGA2, SARM1, NLGN3, SNCA

Identifier: GO:0050807
Synonyms: regulation of synapse organisation; regulation of synapse structure
Parent terms: is a regulation of cellular component organization; part of regulation of synapse structure or activity
Regulates: regulates synapse organization
Child terms with annotated genes: regulation of synapse structural plasticity (7); regulation of synapse assembly (160); regulation of synapse maturation (26); regulation of presynapse organization (31); regulation of postsynapse organization (143); regulation of synaptic membrane adhesion (3); regulation of presynaptic membrane organization (2); regulation of neuromuscular junction development (9); regulation of modification of synaptic structure (19); regulation of synapse pruning (10); negative regulation of synapse organization (15)
